# STK17B (serine/threonine kinase 17b)

Organism: Homo sapiens
Source: KEA3, mentha library
Content: binding partners from mentha

Interacting proteins (22):
AFMID, APP, ATXN2L, CDC50A, CHRM4, CHSY3, EPHA1, FAF2, KCNIP2, LAMP1, LPAR6, MDN1, REV3L, RPS24, SCAMP3, SLC2A1, STK17B, TOX4, TPM2, TRIB1, UBAC2, WBP11
